PMC7300082-41598 2020 66556 MOESM11 ESM.xlsx-Supplementary Table 10-FOSL2 FOSL2
Homo sapiens, Enrichr library Rummagene transcription factors

Study: PMC7300082
Set type: gene sets mined from supplementary tables of open-access papers
Resource: https://rummagene.com/

Genes (42):
ABL1 ACTR3 ADRM1 APP BATF2 BHLHE40 CCL5 CD63 CRABP2 CRHR1 ENO3 EPOR GP1BA HNRNPA1 HNRNPA1L2 HNRNPA1L3 IMPDH2 KCNK15 LINC02210-CRHR1 MAP3K7 MEST MGAT1 NBN NOCT NPM1
OPN3 PAOX PLAT PLG PLXNB2 RAP2B RMDN3 SHROOM1 SIT1 SLC7A1 SPEG TF TGFA TIMM17A TTK UBE2S ZBTB16
